negative regulation of cell motility
Homo sapiens, miEAA, miRPathDB GO Biological process mature

microRNAs (41):
hsa-miR-206 hsa-miR-182-5p hsa-miR-9-5p hsa-miR-146a-5p hsa-miR-130b-3p hsa-miR-4678 hsa-miR-429 hsa-miR-205-5p hsa-miR-126-3p hsa-miR-548ac hsa-miR-152-3p hsa-miR-101-3p hsa-miR-144-3p hsa-miR-27a-5p hsa-miR-6761-3p hsa-miR-125a-5p hsa-miR-200a-3p hsa-miR-1-3p hsa-miR-223-3p hsa-miR-138-5p hsa-miR-4700-5p hsa-miR-140-5p hsa-miR-203a-3p hsa-miR-21-5p hsa-miR-218-5p
hsa-miR-19a-3p hsa-miR-124-3p hsa-miR-6740-5p hsa-miR-155-5p hsa-miR-3150a-3p hsa-miR-148a-3p hsa-miR-1471 hsa-miR-130a-3p hsa-miR-200b-3p hsa-miR-451a hsa-miR-29a-3p hsa-miR-211-5p hsa-miR-200c-3p hsa-miR-133b hsa-miR-204-5p hsa-miR-6763-5p
